# osmotic stress resistance: decreased (glucitol)

Organism: Candida albicans SC5314
Source: Candida Genome Database phenotype annotations

Genes whose perturbation gives this phenotype (3):
- HOG1 (mitogen-activated protein kinase): null, homozygous diploid, classical genetics PMID:15229284; null, homozygous diploid, classical genetics PMID:17804815
- SSU81 (osmosensor): null, homozygous diploid, classical genetics PMID:16287872
- SSK2 (mitogen-activated protein kinase kinase kinase): null, homozygous diploid, classical genetics PMID:17804815

Parent terms: is a osmotic stress resistance: decreased
